# nhr-90 (Nuclear hormone receptor family member nhr-90)

Organism: Caenorhabditis elegans
Source: GTRD 18.06
Method: at least one ChIP-seq meta-cluster of the factor in the promoter, -1000 to +100 bp from the transcription start site

Bound genes (2106):
21ur-10250, 21ur-10279, 21ur-10433, 21ur-10524, 21ur-10547, 21ur-10581, 21ur-10649, 21ur-10734, 21ur-10803, 21ur-10890, 21ur-10927, 21ur-10941, 21ur-11069, 21ur-11355, 21ur-11359, 21ur-1139, 21ur-11431, 21ur-11529, 21ur-11705, 21ur-11836, 21ur-12033, 21ur-12119, 21ur-12279, 21ur-12468, 21ur-12485,
21ur-12496, 21ur-12499, 21ur-1261, 21ur-12729, 21ur-12748, 21ur-12759, 21ur-12807, 21ur-12945, 21ur-12998, 21ur-13, 21ur-13029, 21ur-13200, 21ur-13202, 21ur-13256, 21ur-13268, 21ur-13331, 21ur-13371, 21ur-13429, 21ur-13444, 21ur-1357, 21ur-13616, 21ur-13723, 21ur-13751, 21ur-138, 21ur-13979,
21ur-14023, 21ur-14027, 21ur-14053, 21ur-14129, 21ur-14318, 21ur-14492, 21ur-14513, 21ur-14678, 21ur-14704, 21ur-14718, 21ur-14804, 21ur-15024, 21ur-15028, 21ur-15099, 21ur-15210, 21ur-15409, 21ur-15419, 21ur-15522, 21ur-1645, 21ur-168, 21ur-1815, 21ur-192, 21ur-206, 21ur-2239, 21ur-2296,
21ur-2298, 21ur-2361, 21ur-2376, 21ur-2462, 21ur-2469, 21ur-2599, 21ur-2764, 21ur-2771, 21ur-2888, 21ur-3044, 21ur-3147, 21ur-3150, 21ur-3341, 21ur-3542, 21ur-356, 21ur-3625, 21ur-3718, 21ur-3758, 21ur-3824, 21ur-3962, 21ur-3995, 21ur-4109, 21ur-4180, 21ur-4225, 21ur-434,
21ur-4612, 21ur-4616, 21ur-4820, 21ur-4887, 21ur-5, 21ur-5218, 21ur-5229, 21ur-5279, 21ur-5375, 21ur-5470, 21ur-5535, 21ur-5743, 21ur-5791, 21ur-5867, 21ur-6072, 21ur-6138, 21ur-6245, 21ur-6356, 21ur-6404, 21ur-6489, 21ur-6602, 21ur-6681, 21ur-6692, 21ur-6736, 21ur-6749,
21ur-7009, 21ur-7304, 21ur-7318, 21ur-7402, 21ur-7600, 21ur-7749, 21ur-7810, 21ur-7991, 21ur-8015, 21ur-8108, 21ur-8200, 21ur-8209, 21ur-8258, 21ur-8297, 21ur-8401, 21ur-8477, 21ur-8573, 21ur-8587, 21ur-8627, 21ur-865, 21ur-8844, 21ur-8889, 21ur-8907, 21ur-9015, 21ur-9016,
21ur-9042, 21ur-926, 21ur-944, 21ur-9475, 21ur-9533, 21ur-9614, 21ur-9628, 21ur-9650, 21ur-9818, 21ur-982, 21ur-9826, 21ur-9930, aakg-5, abcf-2, acdh-13, acin-1, acl-1, acl-6, aco-2, acs-2, act-4, act-5, adbp-2, adh-1, adr-1,
agt-2, AH9.7, ahsa-1, ain-1, aipl-1, ajm-1, aka-1, akap-1, akap-17A, akt-2, alg-1, alg-5, algn-13, algn-14, algn-5, alh-1, anr-43, ant-1.1, apb-1, aps-1, aqp-10, ari-1.4, arrd-21, arv-1, arx-7,
asb-2, asg-2, ash-2, asna-2, atad-3, atf-6, atf-7, atfs-1, atg-18, atg-9, athp-1, atp-1, atp-2, atp-3, atp-5, attf-2, atx-2, B0035.3, B0205.9, B0212.t1, B0228.t1, B0280.21, B0285.3, B0350.73, B0350.t1,
B0361.11, B0361.13, B0361.9, B0393.10, B0393.12, B0432.10, B0464.6, B0464.9, B0511.17, B0546.4, baf-1, bag-1, bath-36, bca-1, bet-2, bir-1, bmy-1, bop-1, bre-4, btf-1, C01B10.9, C01C4.5, C01G10.7, C02B4.3, C02B4.t1,
C02F12.t1, C03A3.8, C03A3.t1, C03B1.13, C03B1.16, C04A11.t1, C04A2.16, C04C11.8, C04E7.7, C04E7.t1, C04G6.12, C05C10.3, C05D2.16, C05D2.17, C05G6.t1, C05H8.3, C05H8.4, C06A1.9, C06A5.3, C06B3.6, C06B3.7, C06B8.7, C06E4.16, C06E4.20, C06E4.t1,
C06G1.t1, C07A12.19, C07A9.14, C07E3.15, C07H6.2, C08D8.3, C08D8.6, C08E8.12, C08F8.13, C08F8.9, C09B7.2, C09B9.80, C09B9.t1, C09E7.7, C10C6.8, C10F3.15, C13G3.6, C13G3.8, C14A11.9, C14B9.10, C14C10.8, C15C6.3, C15C7.12, C16A11.2, C16A3.11,
C16B8.t2, C16B8.t3, C16C10.4, C16C8.t1, C16C8.t2, C16D9.10, C16D9.11, C16D9.13, C17C3.22, C17C3.23, C17F4.7, C17G10.14, C17H12.2, C18A11.13, C18A11.t1, C18A11.t2, C18A3.12, C18A3.14, C18B12.4, C18B12.9, C18C4.17, C18D11.3, C18E9.5, C18H7.16, C24G6.10,
C24G6.12, C24H11.13, C24H11.2, C24H11.t1, C24H12.4, C25A1.1, C25F6.10, C25F6.12, C25F6.15, C26B2.12, C26B2.7, C26C6.12, C26G2.7, C26G2.t1, C27C12.1, C27C12.4, C27F2.9, C27H5.9, C27H6.5, C28A5.7, C28G1.2, C28G1.9, C28G1.t1, C30C11.14, C32D5.11,
C33A12.3, C33A12.4, C33B4.4, C33G3.12, C33G3.t2, C34B7.1, C34C12.2, C34C12.8, C34C12.9, C34D10.1, C34E10.10, C34F6.18, C34F6.7, C35B8.6, C35C5.9, C36B1.16, C36E6.2, C36E8.11, C37A2.8, C37A2.t1, C37C3.16, C37C3.2, C37C3.9, C37H5.15, C37H5.16,
C37H5.5, C40C9.6, C40C9.8, C40C9.t1, C40H5.13, C40H5.t1, C41C4.11, C41C4.9, C42D8.14, C42D8.t1, C45B11.8, C45B11.9, C45G9.11, C45G9.2, C46C2.12, C46C2.8, C46F11.4, C47C12.8, C47E8.4, C47G2.3, C48C5.t2, C48E7.1, C49A9.10, C49F5.t1, C49F8.10,
C50B6.3, C50F4.4, C51F7.3, C51F7.4, C52B11.5, C52E4.14, C52E4.8, C52G5.t1, C53B4.3, C53B7.8, C53C7.6, C53C7.t1, C53C7.t2, C53C7.t3, C54C6.9, C54E4.10, C55A6.1, C55A6.10, C56A3.4, C56A3.5, C56C10.15, C56G7.4, C56G7.t1, cacn-1, cah-4,
calu-2, cap-1, cap-2, cav-2, cbp-1, CC8.2, ccar-1, ccch-1, ccch-3, cct-1, cct-8, ccz-1, cdc-14, cdc-48.1, cdc-6, cdc-73, cdgs-1, cdk-11.2, cdk-9, cdl-1, cebp-1, cebp-2, ced-5, ced-9, cee-1,
ceh-38, cel-1, cept-2, cert-1, cest-5.1, cfim-1, cgh-1, chd-7, chk-1, chst-1, ciao-1, cids-2, citk-2, cku-80, clec-104, clec-126, clec-53, clec-57, clh-5, clpp-1, cls-2, clsp-1, clu-1, cmtr-1, cnk-1,
coa-3, cogc-2, cogc-3, cogc-4, col-117, col-147, col-166, col-185, col-3, col-38, col-63, col-71, col-72, copz-1, cox-10, cox-5A, cox-5B, cox-6A, cox-6B, cpf-2, cpn-3, cpr-9, cpsf-1, cpt-2, cpz-1,
cpz-2, crh-1, crt-1, csb-1, csn-1, ctf-4, cts-1, cul-4, cup-14, cwc-15, cwf-19L1, cyc-1, cyc-2.1, cye-1, cyn-1, cyn-10, cyn-3, cyn-4, cyn-7, cyp-13A2, cyp-14A4, cyp-43A1, czw-1, D1005.10, D1005.4,
D1009.7, D1009.t1, D1046.11, D1046.6, D1046.t1, D1053.2, D1086.3, D2021.5, D2021.6, D2023.1, D2023.12, D2024.4, D2096.14, dad-1, dagl-2, dap-1, dbt-1, dcn-1, ddp-1, dgat-2, dhhc-4, dhhc-7, dhs-1, dhs-25, dhs-8,
din-1, DL2.1, DL2.2, dlc-1, dld-1, dlst-1, dnc-3, dnj-11, dnj-13, dnj-14, dnj-19, dnj-28, dnj-29, dnj-9, dnsn-1, dot-1.1, dpm-3, dpy-27, drr-2, dsh-2, dvc-1, E01B7.2, E01H11.t1, E02D9.1, E02H1.1,
E03E2.2, E03E2.t1, E03E2.t3, E04F6.6, eaf-1, ears-2, eas-1, ech-5, ecps-1, edc-4, eea-1, eef-1A.1, eef-1A.2, eef-1B.1, eef-1G, eef-2, eel-1, eelo-1, eelo-2, egas-1, egg-5, egl-30, eif-2Bbeta, eif-2Bdelta, eif-2Bgamma,
eif-3.B, eif-3.C, eif-3.E, ekl-1, ekl-4, ekl-6, elb-1, elmd-1, elo-1, elof-1, emb-1, emc-6, enee-1, enpl-1, enu-3.1, eor-2, epg-7, epn-1, erfa-3, erh-1, evl-14, exoc-7, exos-8, exos-9, F01D4.5,
F01D5.12, F01D5.14, F01G12.15, F01G12.t1, F01G4.6, F02C12.3, F02D10.11, F02D10.12, F02D10.t2, F02E9.5, F02H6.72, F02H6.t1, F07H5.5, F08B6.1, F08F3.12, F08F3.8, F08G2.10, F08G2.13, F08G2.4, F08G2.5, F08G5.18, F08G5.3, F08G5.t1, F08G5.t2, F08G5.t3,
F08H9.11, F09A5.11, F09A5.3, F09B9.7, F09B9.t1, F09E10.10, F09E10.14, F09E5.11, F09E5.18, F09E5.22, F09E5.3, F09E5.9, F09G2.14, F09G2.2, F10C1.16, F10C1.t1, F10E9.11, F10E9.4, F10E9.5, F10E9.7, F11A10.9, F11C1.13, F12D9.t4, F12F6.11, F12F6.13,
F12F6.14, F12F6.17, F13A7.14, F13H8.2, F14B4.t1, F14D12.10, F14D12.11, F14H8.8, F16A11.13, F16G10.6, F17C11.15, F17C11.4, F17E5.2, F17H10.1, F17H10.8, F17H10.t1, F18C5.13, F18C5.t1, F18E3.13, F18G5.t2, F20D12.12, F21C10.10, F21C3.t1, F21D5.7, F21F3.6,
F22B7.16, F22B7.t1, F22E12.10, F22E12.9, F22F1.5, F22F1.6, F22F1.9, F22F1.t5, F22F1.t6, F22F1.t7, F25B4.4, F25D1.11, F25F6.2, F25F6.3, F25F6.4, F25F6.t1, F25F6.t2, F25G6.9, F25H2.15, F25H9.7, F26E4.14, F26E4.16, F26F2.7, F26F4.14, F26F4.9,
F26G1.1, F27C1.16, F27C1.17, F27C1.2, F27D4.4, F27D4.7, F28A12.9, F28C10.3, F28D1.13, F28F5.t1, F28F8.11, F28F8.t4, F29B9.11, F29C4.12, F29C4.t1, F29G9.10, F30A10.9, F30H5.4, F31F7.5, F31F7.6, F32A11.1, F32A6.12, F32A6.t1, F32B4.t1, F32B5.9,
F32D8.13, F32D8.14, F32D8.5, F32E10.10, F35A5.8, F35D11.4, F35G2.3, F36A2.7, F36A2.9, F36D4.11, F36D4.5, F36H1.13, F38A5.2, F38B7.15, F38B7.16, F38E11.10, F38E11.14, F38E11.9, F38G1.t2, F39B1.5, F39B1.t1, F39B2.14, F39G3.3, F40B5.2, F41A4.3,
F41A4.t1, F41D9.t3, F42D1.t1, F42F12.14, F42F12.t1, F42H10.10, F42H10.17, F42H10.t1, F43A11.8, F43C9.5, F43C9.t1, F43H9.4, F43H9.5, F44A2.10, F44A2.t1, F44A6.5, F44E2.8, F44E2.9, F44E7.13, F44E7.5, F44E7.9, F46B6.15, F46F2.12, F46H5.2, F47E1.13,
F47E1.t1, F47G6.t1, F48A11.4, F49D11.12, F49D11.t1, F49D11.t2, F52C9.10, F52C9.t1, F52D10.12, F52D10.7, F52E10.7, F52E10.t5, F53B3.8, F53E10.1, F53F8.10, F53F8.t1, F53H4.4, F54C9.12, F54C9.14, F54C9.16, F54C9.17, F54D10.5, F54D11.4, F54D5.18, F54D5.22,
F54D5.9, F54D8.7, F54E7.10, F54E7.11, F54F2.13, F54H12.9, F55A11.1, F55A11.10, F55A11.11, F55A11.13, F55F3.8, F55F3.t1, F55F3.t2, F55F8.3, F55G7.1, F55G7.6, F55G7.t1, F55G7.t2, F55H12.7, F56A8.3, F56B3.11, F56C3.t1, F56C9.10, F56F3.10, F56F3.11,
F56F3.t1, F56G4.6, F56H11.11, F57A10.2, F57A8.1, F57B10.17, F57C2.5, F57F5.7, F57F5.t1, F58B3.6, F58D5.t1, F58G1.11, F58G1.12, F59A6.11, F59A7.8, F59B1.8, F59C12.10, F59C12.11, F59C12.7, F59C12.9, F59C12.t2, F59C12.t3, F59C6.15, F59C6.18, F59C6.19,
fah-1, famh-136, fat-3, fbxb-58, fbxb-85, fbxc-44, fbxl-2, fdx-2, fib-1, fip-1, fipr-17, fkb-1, fld-1, fmo-2, frm-10, ftn-1, ftt-2, fubl-2, fust-1, fzo-1, gakh-1, gcc-1, gcn-1, gcn-2, gcy-33,
gda-1, gex-4, gfi-3, gfm-1, glel-1, glit-1, gln-3, glo-4, glr-6, gly-13, gly-5, gly-9, gmeb-1, gmps-1, gob-1, gpa-1, gpap-1, gphr-1, gst-20, gst-27, gst-42, gtsf-1, gut-2, H06A10.3, H06A10.t1,
H09I01.2, H18N23.2, H27M09.5, H27M09.6, H27M09.7, H35B03.2, H35N09.t1, H35N09.t2, H37A05.6, H41C03.3, hach-1, haf-3, hat-1, hcp-6, hda-11, hex-3, hgo-1, hira-1, his-24, his-3, his-31, his-32, his-37, his-4, his-42,
his-61, his-62, his-67, his-68, hlh-11, hmg-1.2, hmgs-1, hpo-9, hpr-17, hpr-9, hrpa-1, hrpk-1, hrpr-1, hrpu-1, hrpu-2, hsp-1, hsp-110, hsp-3, hsp-6, hsp-60, hsp-90, hsr-9, hst-2, htz-1, hxk-2,
hyls-1, icd-1, idh-2, idhb-1, idhg-1, ifbp-1, ifet-1, iff-2, ify-1, ile-2, ima-1, ima-2, imb-3, imp-2, imp-3, ins-39, intk-1, ints-1, ints-4, ints-8, ints-9, inx-13, ipla-3, ipla-6, isy-1,
jmjc-1, jmjd-1.2, jmjd-4, jtr-1, jun-1, K01G5.10, K02A4.4, K02A4.9, K02A4.t1, K02A4.t2, K02A6.3, K02B12.11, K02B12.t1, K02C4.2, K02C4.7, K02C4.8, K02D7.8, K02D7.t1, K03B8.18, K03B8.t1, K04A8.t2, K04A8.t3, K04C2.10, K04C2.11, K04C2.t1,
K04C2.t3, K04F10.1, K04F10.7, K04G7.1, K05C4.2, K05C4.7, K05F1.6, K06A4.13, K06A4.t1, K07C10.2, K07C10.5, K07C10.6, K07C10.t1, K07C5.11, K07C5.13, K07C5.3, K07D4.1, K07D4.2, K07E3.4, K08B12.6, K08B5.4, K08B5.t2, K08D12.3, K08E7.11, K08E7.12,
K08E7.t1, K08F11.6, K08F11.7, K08F9.4, K09A11.t1, K09C8.11, K09C8.t1, K09E9.1, K09E9.5, K09G1.1, K10B3.5, K10D2.5, K10H10.11, K10H10.14, K11C4.6, K11D2.4, K11E4.t2, K11E4.t3, K11H12.12, K11H12.13, K11H12.8, K11H12.t1, K12H4.5, kbp-4, kgb-1,
kin-29, klp-13, klp-18, knl-3, kvs-3, larp-1, lcmt-1, ldp-1, lem-2, lem-4, let-630, let-858, lev-9, lgc-25, lgg-1, lgg-2, lig-4, lim-8, lin-15B, lin-23, lin-28, lin-35, lin-40, lin-46, lin-53,
lin-54, lin-66, lin-7, lin-9, linc-103, linc-108, linc-153, linc-27, linc-43, linc-44, linc-78, linc-82, linc-84, linc-91, linc-92, LLC1.120, lmtr-3, lpd-2, lpd-7, lpd-9, lron-10, lrpr-1, ltd-1, M01E5.t1, M02B7.2,
M02F4.t1, M02F4.t2, M03C11.3, M106.6, M163.11, M163.12, M163.13, M163.15, M163.19, M163.20, M163.t2, M28.13, M70.5, maa-1, madd-3, madf-11, malt-1, manf-1, mans-3, marb-1, mars-1, mask-1, math-33, mcm-4, mcrs-1,
mdf-2, mdt-19, mdt-22, mdt-6, mdt-9, meic-1, mekk-3, memb-1, mes-2, mesp-1, metl-1, mev-1, mex-1, mff-2, mfsd-8.1, mgrn-1, mib-1, mics-1, micu-1, micu-3, mif-4, mig-5, mir-1831, mir-2214, mir-229,
mir-253, mir-354, mir-47, mir-4920, mir-53, mir-54, mir-55, mir-5549, mir-5551, mir-5595, mir-56, mir-64, mir-65, mir-66, mir-80, mir-8186.2, mir-8196.1, misc-1, miz-1, mlcd-1, mma-1, mmab-1, mmad-1, mog-3, mog-4,
mom-1, mppb-1, mpz-3, mpz-5, mrck-1, mre-11, mrg-1, mrpl-1, mrpl-12, mrpl-17, mrpl-18, mrpl-23, mrpl-28, mrpl-47, mrpl-49, mrpl-55, mrpr-1, mrps-16, mrps-21, mrps-24, mrps-28, mrps-31, mrps-35, mrps-7, mrt-2,
mtcu-2, mtm-3, mtm-5, mtm-9, mut-15, myrf-1, mys-1, nap-1, nas-10, nasp-2, ndab-2, ndk-1, ndua-2, ndua-8, ndub-8, nduc-2, nduf-11, nduf-2.2, ndus-8, nduv-3, ndx-6, nep-26, nfx-1, ngat-1, nhl-2,
nhr-104, nhr-119, nhr-135, nhr-142, nhr-25, nhr-255, nhr-34, nhr-35, nhr-47, nhr-50, nhr-57, nhr-68, nhr-97, nipi-3, nmad-1, nmat-2, nol-56, nosr-1, npp-12, npp-13, npp-14, npp-18, npp-20, npp-22, npp-3,
npp-6, npp-8, nra-2, nrd-1, nrde-2, nrde-4, nsf-1, nspc-17, nspe-8, nstp-6, ntl-11, ntl-2.1, nucb-1, nurf-1, nxt-1, oga-1, otub-2, pabp-2, pafo-1, pak-2, panl-3, par-2, pas-4, pash-1, pbrm-1,
pbs-1, pcmd-1, pcn-1, pcrg-1, pde-12, pde-6, pdhk-2, pdi-2, pdi-3, pdi-6, peb-1, pfd-1, pfd-4, pfd-5, pfd-6, phf-14, phip-1, phka-1, phm-2, pifk-1A, pig-1, piit-1, pinn-1, pix-1, pkc-3,
pkhm-2, plrg-1, pmlr-1, pms-2, pola-1, polh-1, ppcd-1, ppgn-1, pph-4.1, ppk-3, ppm-1.A, ppm-1.G, ppm-2, pptr-2, pqbp-1.1, pqbp-1.2, pqn-21, pqn-27, pqn-51, pqn-59, pqn-70, pqn-71, pqn-87, praf-3, prel-3,
pri-2, prp-19, prp-40, prpf-4, psf-1, ptpn-22, ptrn-1, puf-9, R01B10.7, R01E6.19, R01H5.2, R01H5.t1, R02E12.t1, R03E1.t1, R03E1.t2, R03E9.7, R03G8.4, R04D3.14, R04D3.t2, R04D3.t3, R04D3.t4, R04F11.2, R04F11.5, R05G6.5, R05H11.2,
R05H11.4, R06C1.4, R07E4.3, R07E4.5, R07E5.16, R07E5.7, R106.8, R107.5, R10D12.13, R10E11.10, R10E4.1, R11.t1, R11.t2, R11.t3, R11E3.1, R12C12.13, R12C12.6, R12C12.8, R12E2.13, R12E2.18, R13A5.16, R13G10.5, R144.16, R151.11, R151.12,
R160.11, R166.2, R186.3, R186.8, R53.11, R53.4, R53.9, rab-18, rab-5, rab-7, rabr-1, rae-1, ragc-1, ran-5, rbbp-5, rbc-2, rbd-1, rbg-2, rbg-3, rbm-25, rbm-7, rbr-2, rcor-1, rde-2, rde-8,
reps-1, rfc-4, rfgp-1, rheb-1, rhy-1, ric-19, rict-1, rme-4, rncs-1, rnf-1, rnf-121, rnh-2, rocf-1, rom-4, romo-1, rpa-2, rpac-19, rpb-11, rpb-3, rpl-11.2, rpl-12, rpl-13, rpl-14, rpl-15, rpl-18,
rpl-18A, rpl-21, rpl-22, rpl-23A.2, rpl-28, rpl-29, rpl-3, rpl-31, rpl-35, rpl-36, rpl-37A, rpl-38, rpl-41.2, rpl-5, rpl-6, rpl-7A, rpl-9, rpn-11, rpn-3, rpn-9, rpr-1, rps-12, rps-13, rps-14, rps-15,
rps-15A, rps-19, rps-20, rps-21, rps-23, rps-24, rps-26, rps-28, rps-3, rps-3A, rps-4, rpsa-1, rpt-2, rrsr-1, rsa-2, rsl-24D1, rsp-1, rsp-2, rsp-5, rsp-7, rsr-1, rte-1, rte-5, rtfo-1, rtw-6,
ruvb-1, ruvb-2, sac-2, sar-1, sas-4, sas-5, sax-1, scc-2, scd-1, sco-1, scpr-1, scyl-1, sdc-2, sdha-1, sec-12, sec-15, sec-24.1, sec-3, sec-61.B, sec-61.G, seip-1, sel-10, serp-1.1, set-16, set-2,
set-21, set-26, set-4, sftb-1, simr-1, sip-1, sir-2.1, ska-1, ska-3, slc-25A42, slrp-1, sls-2.1, sls-2.13, sls-2.14, sls-2.15, sls-2.18, sls-2.2, sls-2.3, sls-2.4, sls-2.6, sls-2.7, sls-2.8, sls-2.9, sluh-7, sly-1,
sma-2, smc-3, smc-5, smg-8, smo-1, smr-1, smrd-1, smu-2, smy-2, smy-3, sna-3, snb-1, snr-1, snr-3, snr-4, snrp-3, snu-13, snu-66, snx-1, snx-13, soc-3, sop-2, sop-3, sor-3, spas-1,
spat-1, spat-3, spcs-2, spd-1, spd-5, spe-39, spe-46, spe-48, spgt-1, sph-1, spig-12, spig-16, spig-18, spk-1, spn-4, spot-1, spp-26, spr-2, sqd-1, sqv-3, srd-4, sre-23, srh-16, srh-17, srh-2,
srh-269, sri-5, srpa-68, srpr-1.2, srpr-2.2, srx-89, srz-62, srz-97, ssb-1, ssup-72, sti-1, suco-1, sup-24, sup-35, sup-39, sup-6, sup-7, supr-1, sws-1, swsn-3, swt-4, syf-2, sym-4, symk-1, syp-4,
syx-5, szy-20, T01B4.4, T01B4.7, T01B4.8, T01B4.t1, T01B4.t4, T01C1.9, T01C1.t1, T01C8.2, T01C8.9, T02E1.9, T02G5.7, T02G6.12, T02G6.t1, T03E6.13, T03E6.t1, T03F7.14, T03F7.8, T03G6.t1, T04A8.17, T04C10.7, T04C10.8, T04F8.15, T04F8.t1,
T06C12.16, T06D8.11, T06D8.17, T06D8.9, T06E4.17, T06E8.3, T06E8.6, T07A9.12, T07D10.t1, T07E3.4, T07F10.3, T07H6.t2, T08A9.15, T08A9.t1, T08B2.13, T08B2.t1, T08B6.64, T08G5.18, T08G5.3, T09B4.t1, T09B4.t2, T09F3.4, T10B10.14, T10B10.t1, T10B10.t2,
T10B5.3, T10B9.11, T10B9.12, T10E9.2, T10E9.8, T13H2.9, T14B4.3, T14F9.16, T14F9.19, T14F9.20, T14G8.3, T15B12.t1, T18D3.t1, T19A6.1, T19B4.8, T19C4.11, T19C4.12, T19C4.16, T19C4.t1, T20D4.13, T20F7.1, T21B4.18, T21B4.t1, T21D12.7, T22A3.11,
T22A3.t1, T22C1.1, T22C1.11, T22C1.12, T22C1.17, T22F7.t1, T23F1.8, T23F1.9, T23F1.t1, T23F1.t2, T23F11.10, T23F6.3, T23H2.3, T24H10.1, T24H10.11, T25B6.10, T25B6.t2, T25E4.3, T25E4.t1, T26A5.10, T26A8.6, T26C11.t1, T26G10.1, T27A1.1, T27A3.12,
T27A3.9, T27A8.8, T27E9.2, T28B11.12, T28B11.13, T28B11.22, T28B4.14, T28B4.t1, T28B8.1, T28F2.1, T28F2.2, T28F2.t1, T28F4.1, taf-10, taf-12, taf-4, tag-124, tag-266, tag-267, tag-280, tag-281, tag-322, tag-340, tag-342, tag-65,
tag-72, tasp-1, tba-2, tbc-14, tbc-6, tbcd-1, tbg-1, tdo-2, tftc-1, thoc-5, thoc-7, tif-1A, tim-1, timm-23, tmed-10, tmem-107, tofu-1, tomm-20, top-2, tos-1, tpa-1, tpp-2, tpra-1, tra-4, trap-1,
trap-2, trap-3, tre-1, trm-2A, tsr-2, ttc-36, ttc-4, ttc-7, tts-1, tub-2, tufm-2, twk-10, twk-5, tyr-3, uba-2, uba-5, ubc-3, ubc-6, ubc-7, ubc-9, ubq-1, ubql-1, ubr-4, ubxn-2, ucr-2.1,
ucr-2.2, ufd-3, uggt-1, ugt-13, ugt-20, ugtp-1, umps-1, unc-115, unc-132, unc-16, unc-23, unc-85, uncp-18, usip-1, usp-39, usp-4, usp-48, usp28, vab-10, vbh-1, VC5.2, vdac-1, VF15C11L.1, VF15C11L.2, VF23B12L.1,
vha-1, vha-8, vig-1, vps-25, vps-32.1, vps-37, vps-4, vps-51, vps-60, vps-72, W01A11.7, W01C9.6, W01G7.4, W01H2.11, W02D9.2, W02G9.9, W02G9.t1, W02H3.t1, W02H5.11, W02H5.17, W02H5.2, W03C9.11, W03C9.5, W03C9.9, W03C9.t1,
W03F8.4, W03G11.t1, W03H9.2, W04B5.3, W04B5.5, W04C9.2, W04C9.4, W04C9.6, W04D2.14, W04D2.4, W04D2.7, W05B2.8, W06B11.7, W06B11.9, W06D4.3, W06H8.5, W08A12.2, W08E12.7, W08G11.6, W09B6.4, W09D6.10, W09D6.t1, W09D6.t2, W09G10.t1, W09G10.t3,
W10G11.t1, W10G11.t2, wapl-1, WBGene00021803, WBGene00195249, wbp-4, wdr-46, wdr-5.3, wee-1.3, wip-1, wrb-1, wrm-1, wrt-3, wshc-2, wshc-4, wve-1, wwp-1, xbp-1, xnd-1, xpo-7, Y104H12A.t1, Y105C5A.1268, Y105C5A.1272, Y105C5B.5, Y105C5B.t1,
Y105C5B.t4, Y106G6H.16, Y111B2A.25, Y17G9B.5, Y18D10A.3, Y18D10A.4, Y22D7AL.10, Y23H5B.10, Y23H5B.7, Y24D9A.10, Y24D9A.6, Y24D9A.9, Y24F12A.1, Y25C1A.8, Y32B12B.2, Y34B4A.7, Y34D9A.3, Y37A1B.334, Y37A1B.t1, Y37B11A.3, Y37E3.20, Y37E3.29, Y38A10A.10, Y38A10A.8, Y38C1AA.1,
Y38E10A.22, Y38E10A.24, Y38E10A.30, Y38E10A.31, Y38E10A.33, Y38E10A.t1, Y38F2AR.14, Y38F2AR.16, Y38H8A.10, Y39A1A.21, Y39A1A.22, Y39A1A.28, Y39A1A.29, Y39A1A.t1, Y39B6A.37, Y39B6A.43, Y39B6A.5, Y39B6A.70, Y39B6A.t9, Y39E4B.6, Y40C5A.16, Y40C5A.17, Y41C4A.11, Y41C4A.23, Y41C4A.9,
Y41D4A.4, Y41D4A.6, Y41D4B.4, Y41E3.459, Y43B11AR.7, Y43D4A.t2, Y43F8B.2, Y43F8C.22, Y46E12BL.2, Y47D3A.1, Y47G6A.34, Y47H9C.8, Y48A6B.3, Y48A6C.4, Y48B6A.21, Y48G8AL.19, Y49F6B.2, Y49F6B.8, Y4C6B.3, Y4C6B.t1, Y4C6B.t2, Y50D4A.4, Y51H4A.939, Y51H4A.t4, Y51H7C.7,
Y53F4B.47, Y53F4B.48, Y53G8AM.8, Y54E10A.10, Y54G11A.17, Y54G11A.2, Y54G2A.45, Y54G2A.70, Y54G2A.t2, Y54G2A.t3, Y55F3AR.2, Y55F3BR.17, Y55F3BR.9, Y57A10A.38, Y57E12AL.1, Y57E12AL.6, Y57G11C.1146, Y57G11C.3, Y59A8B.24, Y59E1B.5, Y59E1B.t2, Y61A9LA.10, Y62E10A.20, Y62F5A.12, Y65B4BR.10,
Y67A10A.14, Y67D2.2, Y67H2A.2, Y69E1A.15, Y71D11A.7, Y71F9AM.7, Y71G12B.35, Y71H2AM.20, Y71H2AM.t1, Y73B6BL.283, Y73B6BL.29, Y73B6BL.t1, Y73E7A.1, Y73F8A.1160, Y73F8A.1162, Y73F8A.1165, Y74C9A.6, Y75B12B.11, Y75B12B.12, Y75B12B.16, Y75B8A.23, Y75B8A.31, Y77E11A.7, Y7A9D.62, Y7A9D.63,
Y7A9D.65, Y7A9D.66, Y7A9D.t2, Y7A9D.t3, Y81G3A.1, Y82E9BR.27, Y82E9BR.3, Y82E9BR.30, Y82E9BR.t1, Y87G2A.1, Y87G2A.18, Y92H12A.8, Y92H12A.t1, Y94H6A.3, Y95B8A.6, Y97E10C.t1, Y9C9A.111, ZC190.14, ZC21.10, ZC412.12, ZC412.5, ZC412.t1, ZC412.t2, ZC455.14, ZC455.t1,
ZC477.3, ZC506.1, zfp-1, zfp-3, zip-2, zipt-9, ZK1067.10, ZK1067.t1, ZK1127.6, ZK1290.22, ZK1290.5, ZK1321.4, ZK154.6, ZK154.t3, ZK154.t4, ZK154.t5, ZK20.10, ZK265.10, ZK265.11, ZK418.5, ZK484.10, ZK484.11, ZK484.9, ZK507.t1, ZK563.8,
ZK563.t1, ZK593.13, ZK593.14, ZK6.8, ZK617.10, ZK617.14, ZK617.t1, ZK622.4, ZK622.8, ZK622.t1, ZK643.9, ZK678.11, ZK678.t1, ZK688.10, ZK795.2, ZK795.3, ZK816.3, ZK816.8, ZK816.9, ZK822.t1, ZK829.13, ZK829.7, ZK858.6, ZK899.10, ZK899.9,
ZK899.t1, ZK970.11, ZK994.7, ZK994.t2, ztf-7, zwl-1
